# GAGCGAA

Organism: Gallus gallus
Source: miEAA, miRBase Seed family mature

microRNAs (1):
- gga-miR-1676-3p
